RPL23
Homo sapiens, Enrichr library BioPlex 2017

Set type: proteins that physically interact with the named protein or belong to its complex
Resource: http://bioplex.hms.harvard.edu/

Genes (39):
- PCDHB5 (protocadherin beta 5)
- THBS3 (thrombospondin 3)
- PCDHA10 (protocadherin alpha 10)
- EIPR1 (EARP complex and GARP complex interacting protein 1)
- TOR1AIP2 (torsin 1A interacting protein 2)
- PCDH20 (protocadherin 20)
- EVL (Enah/Vasp-like)
- ANTXR1 (ANTXR cell adhesion molecule 1)
- PCDHA12 (protocadherin alpha 12)
- PCDHAC2 (protocadherin alpha subfamily C, 2)
- TUBB (tubulin beta class I)
- PCDH12 (protocadherin 12)
- EMILIN1 (elastin microfibril interfacer 1)
- CRP (C-reactive protein)
- PCDHGB4 (protocadherin gamma subfamily B, 4)
- PCDHGA5 (protocadherin gamma subfamily A, 5)
- FSTL4 (follistatin like 4)
- ASGR2 (asialoglycoprotein receptor 2)
- HLA-DPA1 (major histocompatibility complex, class II, DP alpha 1)
- DYNC1I1 (dynein cytoplasmic 1 intermediate chain 1)
- EPHA7 (EPH receptor A7)
- FKBP9 (FKBP prolyl isomerase 9)
- PCDHAC1 (protocadherin alpha subfamily C, 1)
- AARSD1 (alanyl-tRNA synthetase domain containing 1)
- COLEC11 (collectin subfamily member 11)
- PSMC3 (proteasome 26S subunit, ATPase 3)
- FAM187B (family with sequence similarity 187 member B)
- LRP1 (LDL receptor related protein 1)
- ZNG1A (Zn regulated GTPase metalloprotein activator 1A)
- CD79A (CD79a molecule)
- BCCIP (BRCA2 and CDKN1A interacting protein)
- TMEM25 (transmembrane protein 25)
- MUC20 (mucin 20, cell surface associated)
- CDH13 (cadherin 13)
- LOXL3 (lysyl oxidase like 3)
- PCDHB11 (protocadherin beta 11)
- PCDHB16 (protocadherin beta 16)
- PCDHGB1 (protocadherin gamma subfamily B, 1)
- ZNRD2 (zinc ribbon domain containing 2)
